pectoral fin skeleton
Danio rerio, Alliance of Genome Resources curated wild-type expression

Skeleton that consists of the supporting endochondral proximal and distal radials and the dermal fins rays or lepidotrichia. The pectoral fin skeleton is located in the thoracic region of the body and articulates with the scapula and coracoid.

Identifier: ZFA:0000943
Parent terms: is a paired fin skeleton; part of pectoral fin
Child terms with annotated genes: pectoral fin cartilage (47); pectoral girdle (92); pectoral fin lepidotrichium (4); pectoral fin radial (2); pectoral fin actinotrichium (2)
Aspect: zebrafish anatomy

Genes expressed here (4):
- bglap (bone gamma-carboxyglutamate protein): (Larval:Days 14-20, immunohistochemistry) PMID:16458082
- col2a1a (collagen, type II, alpha 1a): (Hatching:Pec-fin, RNA in situ) PMID:15689370
- sox9a (SRY-box transcription factor 9a): (Hatching:Pec-fin, RNA in situ) PMID:15689370
- sox9b (SRY-box transcription factor 9b): (Hatching:Pec-fin, RNA in situ) PMID:15689370

Further genes annotated to more specific terms (127):
- fxyd3 (FXYD domain containing ion transport regulator 3)
- insb (preproinsulin b)
- lhfpl6 (LHFPL tetraspan subfamily member 6)
- rchy1 (ring finger and CHY zinc finger domain containing 1)
- gja1b (gap junction protein alpha 1b)
- nid2a (nidogen 2a (osteonidogen))
- surf4l (surfeit 4, like)
- mef2cb (myocyte enhancer factor 2cb)
- shha (sonic hedgehog signaling molecule a)
- serpinf1 (serpin peptidase inhibitor, clade F (alpha-2 antiplasmin, pigment epithelium derived factor), member 1)
- bambib (BMP and activin membrane bound inhibitor b)
- spp1 (secreted phosphoprotein 1)
- plod2 (procollagen-lysine, 2-oxoglutarate 5-dioxygenase 2)
- trpv4 (transient receptor potential cation channel, subfamily V, member 4)
- calua (calumenin a)
- panx3 (pannexin 3)
- rcn1 (reticulocalbin 1, EF-hand calcium binding domain)
- si:ch211-204c21.1 (si:ch211-204c21.1)
- cd81b (CD81 molecule b)
- epyc (epiphycan)
- rargb (retinoic acid receptor, gamma b)
- bmper (BMP binding endothelial regulator)
- pdcd6 (programmed cell death 6)
- bmp2b (bone morphogenetic protein 2b)
- copa (coat protein complex I subunit alpha)
- runx3 (RUNX family transcription factor 3)
- serpinh1b (serpin peptidase inhibitor, clade H (heat shock protein 47), member 1b)
- runx2a (RUNX family transcription factor 2a)
- xylt1 (xylosyltransferase I)
- edar (ectodysplasin A receptor)
- crispld1b (cysteine rich secretory protein LCCL domain containing 1b)
- ssr1 (signal sequence receptor, alpha)
- sp7 (Sp7 transcription factor)
- cnmd (chondromodulin)
- bgna (biglycan a)
- stc2a (stanniocalcin 2a)
- cdh11 (cadherin 11, type 2, OB-cadherin (osteoblast))
- xirp2a (xin actin binding repeat containing 2a)
- fkbp10b (FKBP prolyl isomerase 10b)
- sema3d (sema domain, immunoglobulin domain (Ig), short basic domain, secreted, (semaphorin) 3D)
- ncam1a (neural cell adhesion molecule 1a)
- ctsk (cathepsin K)
- sdc2 (syndecan 2)
- bgnb (biglycan b)
- mir214a (microRNA 214a)
- gadd45ba (growth arrest and DNA damage inducible beta a)
- dnajb11 (DnaJ heat shock protein family (Hsp40) member B11)
- arcn1b (archain 1b)
- enpp1 (ectonucleotide pyrophosphatase/phosphodiesterase 1)
- hand2 (heart and neural crest derivatives expressed 2)
- klf2b (KLF transcription factor 2b)
- ptpn2b (protein tyrosine phosphatase non-receptor type 2b)
- fam20b (FAM20B glycosaminoglycan xylosylkinase)
- kdelr2a (KDEL endoplasmic reticulum protein retention receptor 2a)
- uap1 (UDP-N-acetylglucosamine pyrophosphorylase 1)
- fzd8a (frizzled class receptor 8a)
- perp (p53 apoptosis effector related to pmp22)
- satb2 (SATB homeobox 2)
- rrbp1b (ribosome binding protein 1b)
- and1 (actinodin1)
- ddr2a (discoidin domain receptor tyrosine kinase 2a)
- tbx5a (T-box transcription factor 5a)
- tfe3b (transcription factor binding to IGHM enhancer 3b)
- sod3b (superoxide dismutase 3, extracellular b)
- gmppab (GDP-mannose pyrophosphorylase Ab)
- col27a1a (collagen, type XXVII, alpha 1a)
- ins (preproinsulin)
- swap70b (switching B cell complex subunit SWAP70b)
- ssr3 (signal sequence receptor, gamma)
- sec13 (SEC13 homolog, nuclear pore and COPII coat complex component)
- entpd5a (ectonucleoside triphosphate diphosphohydrolase 5a)
- flnba (filamin B a)
- mgp (matrix Gla protein)
- nog3 (noggin 3)
- col11a1a (collagen, type XI, alpha 1a)
- col11a2 (collagen, type XI, alpha 2)
- cpn1 (carboxypeptidase N subunit 1)
- abcc6b.1 (ATP binding cassette subfamily C member 6b, tandem duplicate 1)
- rcn3 (reticulocalbin 3, EF-hand calcium binding domain)
- col9a3 (collagen, type IX, alpha 3)
- gnav1 (guanine nucleotide binding protein (G protein) alpha v1)
- mef2ca (myocyte enhancer factor 2ca)
- thbs1b (thrombospondin 1b)
- tmed9 (transmembrane p24 trafficking protein 9)
- sgms2a (sphingomyelin synthase 2a)
- sec23a (Sec23 homolog A, coat complex II component)
- col15a1a (collagen, type XV, alpha 1a)
- loxl3b (lysyl oxidase like 3b)
- bmp2a (bone morphogenetic protein 2a)
- col10a1a (collagen, type X, alpha 1a)
- col9a2 (collagen type IX alpha 2 chain)
- dlx5a (distal-less homeobox 5a)
- atoh8 (atonal bHLH transcription factor 8)
- id1 (inhibitor of DNA binding 1, HLH protein)
- col1a1a (collagen, type I, alpha 1a)
- c8a (complement C8 alpha chain)
- sec31a (SEC31 homolog A, COPII coat complex component)
- st3gal4 (ST3 beta-galactoside alpha-2,3-sialyltransferase 4)
- runx2b (RUNX family transcription factor 2b)
- cobll1b (cordon-bleu WH2 repeat protein like 1b)
- sparc (secreted protein, acidic, cysteine-rich (osteonectin))
- kazald3 (Kazal-type serine peptidase inhibitor domain 3)
- tnmd (tenomodulin)
- uxs1 (UDP-glucuronate decarboxylase 1)
- abcc6a (ATP binding cassette subfamily C member 6a)
- col1a2 (collagen, type I, alpha 2)
- plod3 (procollagen-lysine, 2-oxoglutarate 5-dioxygenase 3)
- papss2b (3'-phosphoadenosine 5'-phosphosulfate synthase 2b)
- phospho1 (phosphoethanolamine/phosphocholine phosphatase 1)
- nucb2a (nucleobindin 2a)
- matn4 (matrilin 4)
- pak1 (p21 protein (Cdc42/Rac)-activated kinase 1)
- scxa (scleraxis bHLH transcription factor a)
- col5a2a (collagen, type V, alpha 2a)
- notch2 (notch receptor 2)
- ckap4 (cytoskeleton associated protein 4)
- cadm1b (cell adhesion molecule 1b)
- st3gal8 (ST3 beta-galactoside alpha-2,3-sialyltransferase 8)
- pdia5 (protein disulfide isomerase family A, member 5)
- ldlrap1a (low density lipoprotein receptor adaptor protein 1a)
- zgc:63569 (zgc:63569)
- col2a1b (collagen, type II, alpha 1b)
- krtcap2 (keratinocyte associated protein 2)
- cyp26b1 (cytochrome P450 family 26 subfamily B member 1)
- tcf7 (transcription factor 7)
- asph (aspartate beta-hydroxylase)
- hdlbpa (high density lipoprotein binding protein a)
